Gene list: positive regulation of dendrite development (GO:1900006)
Species: Caenorhabditis elegans
Database: WormEnrichr library Coexpression Predicted GO Biological Process 2018
Set type: genes predicted for the term from their co-expression with genes already linked to it

Genes (200):
pat-4, ceh-48, dre-1, apa-2, dep-1, aqp-2, unc-3, gpb-1, cwn-2, let-2, lin-59, tol-1, syg-2, unc-16, nid-1, src-1, gck-4, let-526, afd-1, plx-1, pha-2, ver-3, toca-1, gid-2, unc-14,
egl-19, hbl-1, zag-1, ebax-1, F26E4.3, nsy-4, lgl-1, mps-2, syd-2, B0198.3, sma-9, che-3, mig-15, emb-9, ldb-1, ptp-3, mks-3, cdh-4, daf-19, T04B8.5, cdh-3, unc-6, sym-2, rgl-1, acy-3,
uig-1, lim-7, dgn-1, col-121, par-1, mel-11, unc-112, nab-1, zoo-1, atf-2, ttx-1, ast-1, F54D1.6, sax-3, asd-2, crb-1, hlb-1, F11E6.8, pac-1, lrk-1, lgc-27, lin-11, F47G4.4, unc-5, col-99,
spc-1, rrc-1, grdn-1, lin-17, shn-1, lad-2, slo-1, gldi-7, ceh-22, snf-1, sdn-1, magi-1, klc-2, lit-1, vab-10, eps-8, dsh-1, osm-12, syg-1, epi-1, cam-1, jac-1, mapk-15, gap-2, sup-12,
ftt-2, let-4, ten-1, cfi-1, mab-20, madd-2, ccep-290, C56G2.4, nphp-1, hmr-1, rbc-1, zfh-2, cpna-5, set-30, egl-30, unc-36, hst-3.2, mig-6, lam-2, fmi-1, unc-33, kin-29, atgp-1, plx-2, twf-2,
smp-1, apl-1, bbs-2, sqt-3, pat-2, unc-53, tnt-3, twk-31, jmjd-3.1, tub-2, bicd-1, unc-68, unc-82, unc-70, lrp-2, tsp-14, deb-1, sma-1, tln-1, col-76, twk-11, bug-1, exc-7, dyf-1, aex-3,
acy-1, F43B10.1, ceh-34, nhr-3, ddr-1, efn-2, R09E10.5, dys-1, ceh-6, clec-78, unc-115, exc-5, zfp-1, let-268, ikb-1, egl-46, che-2, unc-86, rpm-1, sdpn-1, ptrn-1, Y67D8C.9, alg-1, lam-1, F14B4.1,
frm-2, mig-10, sup-37, rhgf-2, set-16, ajm-1, jph-1, lin-10, unc-73, myrf-2, blmp-1, vab-3, pros-1, unc-44, aat-3, dlg-1, unc-83, lrch-1, syd-1, hch-1, dpy-17, vab-1, egl-44, chd-3, cbp-1
